Cell type: Endothelial cell, Endometrium
Species: Mus musculus
Database: CellMarker 2.0
Cell Ontology: CL:0000115
Papers: N-cadherin signaling via Trio assembles adherens junctions to restrict endothelial permeability. The Journal of cell biology 2019 (PMID 30463880)
Tissue: Endometrium
Condition: normal

Marker genes (1):
- Pecam1 (platelet/endothelial cell adhesion molecule 1): experiment (PMID 30463880)
